# Autosomal dominant spastic paraplegia type 9A

Organism: Homo sapiens
Source: Orphanet rare diseases and associated genes

A rare complex hereditary spastic paraplegia characterized by juvenile to adult onset of slowly progressive spasticity mainly affecting the lower limbs, associated with spastic dysarthria and motor neuropathy. Additional manifestations include congenital bilateral cataract, gastroesophageal reflux, persistent vomiting, mild cerebellar signs, pes cavus, and occasionally short stature, among others.

Associated genes (1):
- ALDH18A1 (aldehyde dehydrogenase 18 family member A1): disease-causing germline mutation(s) (loss of function), PMID:26026163 PMID:26297558

Identifier: ORPHA:447753
Parent terms: is a Autosomal dominant complex spastic paraplegia; is a Syndromic genetic cataract; is a Syndromic cataract
